ESRRG (estrogen related receptor gamma)
Homo sapiens, ChEA3 tissue library, circulatory

Content: genes co-expressed with the factor in samples of this tissue

Co-expressed genes (299):
NEBL, RYR2, CASQ2, RBFOX1, SRL, TTN, MB, TRDN, IGSF9B, DES, APOBEC2, COBL, ACTN2, TLCD4, SLC5A1, PDE4DIP, MYOM3, ANO5, POPDC2, MYOT, SMPX, SPTB, TNNT2, CMYA5, ATP2A2,
BCO2, GALNT17, LDB3, CACNA1C, HSPB7, PCDH20, STYXL2, KLHL31, GJA3, GABRA4, UNC45B, MYBPC3, NPY6RP, NMRK2, PDLIM5, TRIM55, KRT8P24, CTNNA3, RHEBP3, LRRTM3, POPDC1, KCNQ1, JPH2, SLC8A1, MLIP,
PLN, BMP5, PKP2, DPY19L2P1, ACTC1, FPGT-TNNI3K, ADPRHL1, RBPMS2, SLMAP, MYH7, CTNND2, FABP3, SLC27A6, OBSCN, CPEB4, PRKAA2, BMPR1AP1, CLIC5, PPP1R3A, SORBS2, CDK18, CYP2J2, RP11-415I12.2, ACOT11, MTND1P21,
DPY19L2, CSRP3, RNF150, RP11-56H7.2, DMD, PPM1L, ST8SIA5, TECRL, MYL3, RGS6, KIF21A, MPPED2, ARHGAP5, C8orf34, L3MBTL4, PIP5K1B, BMP7, RP11-119H12.3, FILIP1, PPP1R12B, TNNI1, USP2, SORBS1, NECAB1, KBTBD12,
TCAP, CORIN, FITM2, RAB21, KCNIP2, STOX2, PPP1R9A, KCNJ5, MYOZ2, CASZ1, SYNM, SMYD1, NDRG2, MPP3, KIF1A, PLEKHA7, NHLRC2, DTNA, MYO18B, PPARGC1B, REEP1, SOX6, PGAM2, ZNF106, HIPK3,
AKAP6, MAPK4, PLCXD3, PPP1R1C, CKMT2, WNK2, FGF12, PXDNL, ADCY5, ERBB4, RPL7L1P10, DAPK2, CSPG4P12, MCF2L, DCUN1D2, ATP1A2, RP11-795J1.2, GPD1L, PPP1R1A, AC013461.1, CACNB2, F8, NDUFB5P1, GLP1R, SLC25A4,
TMEM116, AKAP19, MICAL3, TMOD1, PALM2AKAP2, CD180, RRAGD, FYB2, AC004076.7, TRIM54, MYL2, NDUFS1, UBR3, CHRNA2, VWC2, SLC16A12, ZNF91, CCDC83, PDE3A, RP11-65E10.1, MESTP1, RHOQ, ABCC9, KCTD9P4, TRMT9B,
LRRTM2, DRC8, RP11-93L14.1, AC006461.2, CRYAB, GARNL3, HRC, DLG2, LCLAT1, RNF115, NRAP, C14orf180, C10orf71, ABCC5, TAC4, ZNF750, SLCO5A1, PLEKHA5, DPY19L2P2, UBE2L2, MITF, GPR22, DPP3P2, RP11-30P21.2, QKI,
TRIM63, AKAP13, LARGE1, ZNF154, PDZD2, GPR17, PRDM16, MYPN, CECR7, PROX1, HSPB3, PDE7A, MAOB, RP11-701H24.9, PRSS42P, SLC4A3, WI2-1896O14.1, RAP1GAP2, PTP4A3, EGF, QRFPR, HEYL, RP1-37M3.8, RP11-108A14.2, LRRC10,
CDIN1, OPHN1, CERS6, TNNI3K, CCDC160, SNX2P2, RP11-203L2.3, MYH14, EEF1DP3, FHOD3, TMEM65, PCDH9, RP11-1081M5.3, MLYCD, CH17-472G23.4, ZNF529, RP11-482L11.1, TBX20, RGSL1, PLCL2, LECT2, RP11-882I15.1, TPRXL, KLHL24, JPH1,
MYL4, STRN, TATDN2P1, INPP4B, PCDHA4, RP11-453N18.1, USP13, MUC20, FHIP1A, DCP1B, PGM5, DNM1P51, VIPR2, HP, GNG7, SOX10, RP11-317F20.2, MSI2, CYP4F11, MEF2A, CNTNAP2, CCDC141, SGCD, ABRA, SPP2,
PLIN5, PPM1A, SNX29P2, LRRC53, KCNH2, SPHKAP, SLC25A27, ATP8A2P2, RAB3IP, CCDC122, RP11-420K10.1, NIPSNAP3B, ZNF680, CBLB, CTD-2554C21.2, SYDE2, ITGA9, NIBAN1, WNK1, CDKL5, B3GALT2, CYB5R5, CTA-125H2.3, AP002962.1
